GO term: flavonoid metabolic process
Species: Sus scrofa
Database: Gene Ontology annotations
Description: The chemical reactions and pathways involving flavonoids, a group of water-soluble phenolic derivatives containing a flavan skeleton including flavones, flavonols and flavanoids, and anthocyanins.
Identifier: GO:0009812
Synonyms: flavonoid metabolism
Parent terms: is a metabolic process
Aspect: biological process
Evidence codes: IEA electronic annotation

Genes annotated directly (2):
- SULT1B1 (sulfotransferase family 1B member 1): involved in, IEA
- SULT1C4 (sulfotransferase family 1C member 4): involved in, IEA
